GO term: thiamine-phosphate kinase activity
Species: Escherichia coli K-12
Database: Gene Ontology annotations
Description: Catalysis of the reaction: ATP + thiamine phosphate = ADP + H+ + thiamine diphosphate.
Identifier: GO:0009030
Synonyms: thiamin phosphate kinase activity; thiamin-phosphate kinase activity
Parent terms: is a kinase activity; is a phosphotransferase activity, phosphate group as acceptor
Aspect: molecular function
Evidence codes: IBA biological aspect of ancestor; IDA direct assay; IEA electronic annotation

Genes annotated directly (1):
- thiL (thiamine monophosphate kinase): enables, IDA PMID:4567662; IEA; IBA
